Organism: Caenorhabditis elegans
Source: Alliance of Genome Resources disease annotations
Evidence codes: IEA electronic annotation

Associated genes (4):
- myo-1 (Myosin-1): implicated via orthology, IEA based on MYH7 (Hsa)
- myo-2 (Myosin-2): implicated via orthology, IEA based on MYH7 (Hsa)
- myo-5 (MYOsin heavy chain structural genes): implicated via orthology, IEA based on MYH7 (Hsa)
- unc-54 (Myosin-4): implicated via orthology, IEA based on MYH7 (Hsa)

Disease: distal myopathy 1
A distal myopathy that is characterized by autosomal dominant inheritance that has material basis in mutation in the MYH7 gene on chromosome 14q11.2.
Identifier: DOID:0070197
Synonyms: distal 1 myopathies; distal myopathy type 1; Gowers disease; Laing distal myopathy; Laing early-onset distal myopathy; MPD1
Parent terms: is a autosomal dominant disease; is a distal myopathy
